Organism: Aspergillus nidulans FGSC A4
Source: Gene Ontology annotations
Aspect: molecular function
Evidence codes: IBA biological aspect of ancestor; IEA electronic annotation

Genes annotated directly (1):
- sconB: enables, IBA; IEA

Genes annotated directly: enables, IBA (10):
- ANIA_06086 (SCF ubiquitin ligase complex subunit HRT3)
- ANIA_08909 (F-box protein)
- ANIA_04535 (F-box domain protein)
- ANIA_02861 (F-box/WD repeat-containing protein)
- ANIA_09003 (uncharacterized protein)
- ANIA_08051 (F-box domain protein)
- ANIA_05209 (F-box protein)
- ANIA_00831 (SSH4 family protein)
- ANIA_05235 (WD repeat protein)
- grrA

GO term: ubiquitin-like ligase-substrate adaptor activity
The binding activity of a molecule that brings together a ubiquitin-like ligase (including ubiquitin ligase and UFM1 ligase) and its substrate. Usually mediated by F-box BTB/POZ domain proteins.
Identifier: GO:1990756
Synonyms: protein binding, bridging involved in substrate recognition for ubiquitination; ubiquitin ligase substrate adaptor
Parent terms: is a enzyme-substrate adaptor activity
